# cone-rod dystrophy 21

Organism: Homo sapiens
Source: Alliance of Genome Resources disease annotations
Evidence codes: IAGP association of genotype and phenotype; IEA electronic annotation

A cone-rod dystrophy that has material basis in homozygous or compound heterozygous mutation in the DRAM2 gene on chromosome 1p13.

Associated genes (1):
- DRAM2 (DNA damage regulated autophagy modulator 2): implicated via orthology, IEA based on Dram2 (Mmu) | implicated, IAGP

Identifier: DOID:0081447
Synonyms: CORD21; DRAM2-RELATED DISORDER
Parent terms: is a cone-rod dystrophy; is a autosomal recessive disease
